Pathway: Dimetindene H1-Antihistamine Action
Species: Rattus norvegicus
Database: SMPDB, Enrichment Map gene sets
Identifier: SMP0057582
Note: members projected from human orthologs

Genes (7):
Gnb1, Nfkb1, Itpr1, Hrh1, Plcb1, Prkcb, Gnaq
